Curated Gene Ontology annotations of one organism
Evidence codes: IDA direct assay

lipase activity (molecular function, GO:0016298)
- lysB (Gp3): enables, IDA PMID:18451045

Organism: Mycobacterium phage Ms6
